Organism: Homo sapiens
Source: Rat Genome Database disease ontology annotations
Evidence codes: IEP expression pattern

Genes annotated directly (1):
- KRAS (KRas proto-oncogene, GTPase): IEP PMID:19179066

Further genes annotated to more specific terms (12):
- PIK3CA (phosphatidylinositol-4,5-bisphosphate 3-kinase catalytic subunit alpha)
- POT1 (protection of telomeres 1)
- TP53 (tumor protein p53)
- FGFR1 (fibroblast growth factor receptor 1)
- NF1 (neurofibromin 1)
- MLH3 (mutL homolog 3)
- PDGFRA (platelet derived growth factor receptor alpha)
- RAD54L (RAD54 like)
- EPCAM (epithelial cell adhesion molecule)
- DICER1 (dicer 1, ribonuclease III)
- ATRX (ATRX chromatin remodeler)
- ARID1A (AT-rich interaction domain 1A)

Disease: anaplastic astrocytoma
A malignant astrocytoma that is characterized by cells with regular, round to oval nuclei.
Identifier: DOID:3078
Synonyms: anaplastic astrocytomas; grade III astrocytic tumor; grade III astrocytoma; grade III astrocytomas
Parent terms: is a malignant astrocytoma
Child terms with annotated genes: IDH-mutant anaplastic astrocytoma (10); high-grade astrocytoma with piloid features (5)
